SPEG (striated muscle enriched protein kinase)
Homo sapiens, KEA3, HIPPIE library

Content: binding partners from HIPPIE

Interacting proteins (5):
PRMT1 APP VAPB YWHAQ MYC
